Gene list: HP_INCREASED_HEPATIC_ECHOGENICITY
Species: Homo sapiens
Database: MSigDB 2026.2.Hs, Human Phenotype Ontology
Description: Increased hepatic echogenicity. Increased echogenicity of liver tissue on sonography, manifested as an increased amount of white on the screen of the sonography device. [PMID:21472065]
Exact source: HP:0031141

Members (8):
LIPA, MPV17, PCK1, PCYT1A, PSKH1, SLC37A4, STAT3, UGGT1
